GO term: protein lipidation
Species: Mus musculus
Database: Gene Ontology annotations
Description: The covalent attachment of lipid groups to an amino acid in a protein.
Identifier: GO:0006497
Synonyms: lipid:protein modification; protein amino acid lipidation
Parent terms: is a protein modification process; part of lipoprotein biosynthetic process
Child terms with annotated genes: N-terminal protein lipidation (6); C-terminal protein lipidation (7); protein octanoylation (1); protein palmitoylation (25); protein myristoylation (4); protein palmitoleylation (1); protein decanoylation (1)
Aspect: biological process
Evidence codes: IDA direct assay; IMP mutant phenotype; ISO sequence orthology

Genes annotated directly (8):
- Abca1 (ATP-binding cassette, sub-family A member 1): acts upstream of or within, IMP PMID:16204232
- Alox12b (arachidonate 12-lipoxygenase, 12R type): involved in, IMP PMID:21558561
- Atg10 (autophagy related 10): acts upstream of or within, IDA PMID:12890687
- Atg7 (autophagy related 7): acts upstream of or within, ISO PMID:12890687
- Col6a1 (collagen, type VI, alpha 1): acts upstream of or within, IMP PMID:26565691
- Mttp (microsomal triglyceride transfer protein): acts upstream of or within, IDA PMID:12072432
- Porcn (porcupine O-acyltransferase): involved in, IDA PMID:17141155; IDA PMID:24798332
- Ugcg (UDP-glucose ceramide glucosyltransferase): involved in, IMP PMID:23748427

Further genes annotated to more specific terms (36):
Atg16l1, Atg5, Clip3, Glul, Hhat, Igtp, Irgm1, Irgm2, Map6d1, Mboat4, Nmt1, Nmt2, Ppm1a, Ppm1b, Selenok, Wipi2, Zdhhc1, Zdhhc11, Zdhhc12, Zdhhc14, Zdhhc15, Zdhhc16, Zdhhc17, Zdhhc18, Zdhhc19,
Zdhhc2, Zdhhc20, Zdhhc21, Zdhhc22, Zdhhc23, Zdhhc3, Zdhhc5, Zdhhc6, Zdhhc7, Zdhhc8, Zdhhc9
